Relations of Homo sapiens PITPNB in curated interaction databases, through Pathway Commons

PITPNB interacts with ACO2 (BioGRID) [PMID 26344197]; ADK (BioGRID) [PMID 26344197]; ALDH6A1 (BioGRID) [PMID 26344197]; APEX1 (BioGRID) [PMID 28986522]; BSG (BioGRID) [PMID 34709727]; CASP6 (IntAct) [PMID 32814053]; CFTR (IntAct) [PMID 36012204]; DCTD (BioGRID) [PMID 35831314]; DLD (IntAct/BioGRID) [PMID 29128334]; DNAJC11 (IntAct/BioGRID) [PMID 26496610]; ELAVL1 (BioGRID) [PMID 19322201]; ENO1 (BioGRID) [PMID 22658674]; ESD (BioGRID) [PMID 26344197]; ETFB (BioGRID) [PMID 26344197]; GLRX2 (BioGRID) [PMID 26344197]; GOT1 (BioGRID) [PMID 26344197]; HNF4A (BIND) [PMID 14988562]; HRAS (IntAct) [PMID 34591642]; HSD17B10 (IntAct/BioGRID) [PMID 29128334]; HSDL1 (BioGRID) [PMID 33961781]; HSPA1A (BioGRID) [PMID 32687490]; HSPA1B (BioGRID) [PMID 32687490]; HSPA7 (BioGRID) [PMID 32687490]; HSPA8 (BioGRID) [PMID 32687490]; HSPB1 (BioGRID) [PMID 26344197].
PITPNB interacts with IKBKE (IntAct) [PMID 17353931]; LAMP2 (IntAct) [PMID 32814053]; LMNA (BioGRID) [PMID 32344865]; LMO4 (IntAct/BioGRID/HPRD) [PMID 15231748]; LRRK2 (IntAct/BioGRID) [PMID 31046837]; MOV10 (BioGRID) [PMID 22658674]; MPI (BioGRID) [PMID 26344197]; NTRK1 (BioGRID) [PMID 25921289]; NUP35 (BioGRID) [PMID 32344865]; NXF1 (BioGRID) [PMID 22658674]; OAT (BioGRID) [PMID 26344197]; PCBP1 (BioGRID) [PMID 26344197]; PGM2L1 (BioGRID) [PMID 26344197]; PITPNA (BioGRID) [PMID 33961781]; PLEKHA4 (BioGRID) [PMID 31091453]; PMAIP1 (BioGRID) [PMID 32913203]; PRKCA (BioGRID) [PMID 33961781]; PRKN (BioGRID) [PMID 35256949]; PRPF40A (IntAct) [PMID 32814053]; RPN2 (BioGRID) [PMID 36168628]; SH3GLB1 (IntAct) [PMID 32814053]; SOD1 (IntAct/BioGRID) [PMID 26344197, 29128334]; TAGLN2 (BioGRID) [PMID 35831314]; TALDO1 (BioGRID) [PMID 26344197]; TIA1 (BioGRID) [PMID 26344197].
PITPNB interacts with TKT (BioGRID) [PMID 26344197]; TRIM67 (BioGRID) [PMID 36215168]; UGP2 (BioGRID) [PMID 35831314]; USP7 (BioGRID) [PMID 25925205]; VHL (IntAct) [PMID 17353931]; ZRANB1 (BioGRID) [PMID 35944360].